Organism: Rattus norvegicus
Source: Gene Ontology annotations
Aspect: biological process
Evidence codes: IBA biological aspect of ancestor; IEA electronic annotation; ISO sequence orthology; ISS sequence or structural similarity

Genes annotated directly (3):
- Enpp1 (ectonucleotide pyrophosphatase/phosphodiesterase 1): involved in, ISO
- Tnfrsf21 (TNF receptor superfamily member 21): involved in, ISS; IBA; IEA; ISO
- Tp53 (tumor protein p53): involved in, ISS; ISO

GO term: oligodendrocyte apoptotic process
Any apoptotic process in an oligodendrocyte. Oligodendrocytes belong to a class of large neuroglial (macroglial) cells in the central nervous system, where they form the insulating myelin sheath of axons.
Identifier: GO:0097252
Parent terms: is a glial cell apoptotic process
